Organism: Canis lupus familiaris
Source: Gene Ontology annotations
Aspect: biological process
Evidence codes: IEA electronic annotation

Genes annotated directly: involved in, IEA (5):
GPAA1 PIGK PIGS PIGT PIGU

Further genes annotated to more specific terms (23):
DPM1 MPPE1 PIGV PGAP3 PIGX DPM2 CWH43 PIGH PIGL PGAP4 PIGM PIGG ARV1 PIGP PIGN PIGW PIGQ PIGO PGAP2 PIGF PIGZ PIGC PIGB

GO term: GPI anchored protein biosynthesis
Any process leading to the post-translational modification of a protein with a GPI anchor to achieve full functional capacity of the protein.
Identifier: GO:0180046
Parent terms: is a protein maturation
Child terms with annotated genes: GPI anchor biosynthetic process (26); attachment of GPI anchor to protein (5)
